Organism: Xenopus laevis
Source: Alliance of Genome Resources disease annotations
Evidence codes: IEA electronic annotation

Associated genes (2):
- med13l.L (mediator complex subunit 13-like L homeolog): implicated via orthology, IEA based on MED13L (Hsa)
- med13l.S (mediator complex subunit 13-like S homeolog): implicated via orthology, IEA based on MED13L (Hsa)

Disease: impaired intellectual development and distinctive facial features with or without cardiac defects
A syndromic intellectual disability characterized by mild-to-profound developmental delay, intellectual disability, speech delay, hypotonia, variable congenital heart defects, and distinctive dysmorphic facial features including frontal bossing, upslanting palpebral fissures, depressed nasal bridge with bulbous tip, and macrostomia that has material basis in heterozygous mutation in the MED13L gene on chromosome 12q24.
Identifier: DOID:0070776
Synonyms: Asadollahi-Rauch syndrome; cardiac anomalies - developmental delay - facial dysmorphism syndrome; impaired intellectual development and distinctive facial features with or without cardiac defects; MED13L-related intellectual disability; MED13L syndrome; mental retardation and distinctive facial features with or without cardiac defects
Parent terms: is a autosomal recessive disease; is a syndromic intellectual disability; is a congenital heart disease; is a Facies; is a Craniofacial Abnormalities
